Organism: Sus scrofa
Source: Gene Ontology annotations
Aspect: biological process
Evidence codes: IEA electronic annotation; ISS sequence or structural similarity

Genes annotated directly (4):
- CRH (corticotropin releasing hormone): involved in, ISS
- CRHR1 (corticotropin releasing hormone receptor 1): involved in, IEA
- UCN (urocortin): involved in, IEA
- UCN2 (urocortin 2): involved in, IEA

GO term: general adaptation syndrome
General adaptation syndrome is the set of changes in various organ systems of the body, especially the pituitary-endocrine system, in response to a wide range of strong external stimuli, both physiological and psychological. It is described as having three stages: alarm reaction, where the body detects the external stimulus; adaptation, where the body engages defensive countermeasures against the stressor; and exhaustion, where the body begins to run out of defenses.
Identifier: GO:0051866
Synonyms: general adaptation syndrome, physiological process; general adaptation syndrome, physiological response; physiological process during general adaptation syndrome; physiological response during general adaptation syndrome
Parent terms: is a multicellular organismal response to stress
